Organism: Homo sapiens
Source: Harmonizome dataset HuGE Navigator Gene-Phenotype Associations
Set type: phenotype
Association: gene-phenotype associations by automated GWAS curation
Measurement: genetic association by text-mining

Genes (260):
ABCB1, ABCG2, ACE, ACP1, AGR2, AGT, ANO6, AOX1, APC, APOB, APOE, ARFRP1, ARHGAP9, ARMS2, ATG10, ATG16L1, BANK1, BPI, BRWD1, BSN, BTNL2, C2, C3, CADM2, CARD8,
CARD9, CARINH, CASP9, CAVIN1, CBS, CCL18, CCL2, CCND1, CCNY, CCR5, CCR6, CD14, CD207, CD209, CDKAL1, CEACAM6, CEP43, CETP, CFH, CFTR, CIBAR2, CLEC10A, CLEC16A, CLEC2D, CLEC4A,
CLEC7A, CTLA4, CUL2, CXCL11, CXCL12, CXCL16, CXCL8, CXCL9, CXCR1, CYBA, CYBB, CYP7A1, DBP, DCC, DEFA5, DEFB4A, DLG5, DNAH12, ECM1, EDIL3, ELMO1, EMSY, EPHX1, F13A1, F2,
F5, FAAH, FAF1, FAS, FCER1A, FCGR3A, FCRL3, FGB, FLG, FSTL5, FUT2, GATA6, GCKR, GLI1, GMPS, GNE, GPC5, GRM8, GSDMB, GSTM1, GSTP1, GSTT1, HAPLN1, HERC2, HLA-B,
HLA-C, HLA-DPA1, HLA-DQA1, HLA-DQB1, HLA-DRB1, HMOX1, HNF4G, HP, HPRT1, HSPA1L, HSPA2, IBD5, ICAM1, ICOSLG, IFNG, IGSF6, IKZF1, IL10, IL12B, IL13, IL17F, IL18, IL18R1, IL18RAP, IL1B,
IL1R1, IL1RN, IL2, IL21, IL23R, IL26, IL27, IL2RA, IL2RB, IL4, IL4R, IL5, IL6, IL6ST, IMPDH1, IMPDH2, INAVA, IRF5, IRGM, ITGAL, ITGB3, ITGB6, ITLN1, ITPA, JAK2,
KRAS, KRT38, KRT8, LACC1, LCT, LRRK2, LTA, LYRM4, MADCAM1, MAP3K7, MEFV, MEP1A, MICA, MICB, MIF, MOCOS, MROH3P, MST1, MTHFR, MTR, MTRR, MUC19, MUTYH, MYDGF, MYO9B,
NAT2, NCF1, NCF2, NCF4, NELL1, NFATC2, NFKB1, NFKBIA, NFKBIL1, NKX2-3, NLRP1, NLRP3, NOD1, NOD2, NOS2, NPSR1, NR1H2, NR1H4, NR1I2, NR3C1, OCTN3, OR2B11, OR5V1, PON1, PON2,
POU2F1, PPARG, PPP3R2, PRDM1, PSMG1, PTGER4, PTGS2, PTPN2, PTPN22, PTPN6, PTPRC, RAC1, RAC2, REEP6, REL, RSPH6A, RUNX3, SBNO2, SERPINE1, SFTPD, SLC11A1, SLC22A23, SLC22A4, SLC22A5, SLC38A9,
SMAD2, SOCS5, STAT3, STAT4, STAT6, STX8, TGFB1, TIMP3, TLR1, TLR2, TLR4, TLR5, TLR6, TLR9, TNF, TNFAIP3, TNFRSF1A, TNFRSF6B, TNFSF15, TNFSF18, TNRC6C, TP53, TPMT, TREM1, TRIB1,
TTC7A, UBE2L3, USP15, USP25, VDR, VEGFA, XDH, ZAP70, ZGPAT, ZNF365

Gene list: Inflammatory Bowel Diseases
